# ErbB receptor signaling network

Organism: Mus musculus
Source: NCI-Nature Pathway Interaction Database, Enrichment Map gene sets
Note: members projected from human orthologs

Genes (15):
- Erbb2 (erb-b2 receptor tyrosine kinase 2)
- Nrg4 (neuregulin 4)
- Nrg3 (neuregulin 3)
- Erbb3 (erb-b2 receptor tyrosine kinase 3)
- Hbegf (heparin-binding EGF-like growth factor)
- Egf (epidermal growth factor)
- Hsp90aa1 (heat shock protein 90, alpha (cytosolic), class A member 1)
- Areg (amphiregulin)
- Erbb4 (erb-b2 receptor tyrosine kinase 4)
- Nrg1 (neuregulin 1)
- Egfr (epidermal growth factor receptor)
- Btc (betacellulin, epidermal growth factor family member)
- Nrg2 (neuregulin 2)
- Tgfa (transforming growth factor alpha)
- Ereg (epiregulin)
